Organism: Homo sapiens
Source: Harmonizome dataset PFOCR Pathway Figure Associations 2024
Set type: pathway
Association: protein-pathway associations extracted from figures in published literature
Measurement: association by literature curation

Genes (273):
ACAD10, ADA, ADGRL2, ADK, ADSL, AGRN, AGT, AHCY, AHR, AIRE, ALB, ANXA1, ANXA2, ANXA6, APLN, APOE, APOL1, APOM, AR, AREG, ARNT, ARSB, B2M, BGN, BLVRA,
BMP10, BMP2, BMP4, BMP7, BUD13, C3, C5, CA4, CALCR, CALR, CALU, CAPNS1, CAT, CBS, CCK, CD40LG, CELSR2, CENPO, CFD, CFH, CGAS, CHAT, CILP2, CLU, CNTLN,
CPB2, CPE, CRP, CTH, CTSD, CTSK, CTSS, CYGB, CYSLTR2, DAG1, DBH, DES, DHCR7, DHFR, DIABLO, DMD, DNAAF3, DPP4, DPYD, DUOX1, DUOX2, ECM1, EDNRB, EGFR, ELN,
EMD, ENPEP, ENTPD1, EPCAM, EPHX1, EPO, EPOR, EXOSC10, F13A1, FASN, FGF1, FGF10, FGF12, FGF16, FGF21, FGF23, FGF4, FGF6, FGF7, FGFR1, FMR1, FST, G6PC1, GALNT17, GAPDH,
GAST, GCH1, GFAP, GHR, GPX1, GPX2, GPX3, GSN, GSS, GSTM1, GSTM3, GTF2H4, GZMB, HAS1, HAVCR1, HDAC1, HDAC2, HDAC3, HDAC9, HGF, HMMR, HMOX1, HNRNPA1, HNRNPH2, HNRNPM,
HNRNPU, HP, HPGD, HPSE, HPX, HTR1B, ICAM1, ICAM3, IDS, IFNG, INS, IRF1, IRS1, IRS2, ITPR1, ITPR2, ITPR3, JUP, KCNA1, KCNB1, KCNH2, KL, KLC1, KYNU, LEP,
LEPR, LIG4, LIMK1, LPL, LUM, MAP3K1, MAP3K5, MAP3K7, MAPK1, MAPK11, MAPK14, MAPK7, MAPK8, MB, MGAM, MGLL, MGME1, MGP, MICA, MICB, MIF, MPO, MYOCD, MYOG, NAMPT,
NBEA, NBN, NCOA1, NCOA2, NCOR1, NEBL, NES, NOS1, NOX1, NOX3, NOX4, NPC1, NPC2, NR4A1, NRF1, NUCLEOLIN, OCLN, OPTN, OXTR, PCNA, PCSK6, PCSK9, PEX3, PF4, PGK1,
PGR, PIGR, PLD1, PLG, PMP22, PMVK, PNP, PPP1R12A, PPP3CA, PPT1, PRL, PROKR2, PRSS1, PTGES, PYY, RAPGEF3, RARA, RDX, REN, RETN, RFC2, RFC4, RHO, RYR2, SCARB1,
SELENOP, SIGMAR1, SLC12A4, SLC22A1, SLC22A2, SLC40A1, SOCS1, SOCS2, SOCS3, SPHK1, SRF, SRI, SRR, STAT3, STAT4, STRN, SYP, TAGLN, TCF19, TCF21, TCF7, TERT, TFAM, TFPI, TG,
THBD, THPO, THRA, THRB, TKT, TMEM126A, TMEM216, TNF, TPO, TSPO, TTF2, TTR, TWNK, TXN, UCN, UROD, UTRN, VCL, VEGFB, VEGFC, VIM, VWF, XYLT1

Gene set: PMC11314475__F5
Investigating the Molecular Mechanisms of Resveratrol in Treating Cardiometabolic Multimorbidity: A Network Pharmacology and Bioinformatics Approach with Molecular Docking Validation (Pathway Figure Optical Character Recognition, )
Study: PMC11314475
Link: https://pfocr.wikipathways.org/figures/PMC11314475__F5.html
